GOBP_NEUTROPHIL_DEGRANULATION
Mus musculus, MSigDB 2026.2.Mm, GO biological process

neutrophil degranulation

Exact source: GO:0043312

Members (17):
Lypd10, Anxa3, Myo1f, Pram1, Syk, Itgam, Stxbp3, Abr, Spi1, Ptafr, Itgb2, Stx11, Lypd11, Bcr, Stxbp2, Itgb2l, Cd177
